regulation of anatomical structure morphogenesis
Danio rerio, Gene Ontology annotations

Any process that modulates the frequency, rate or extent of anatomical structure morphogenesis.

Identifier: GO:0022603
Synonyms: regulation of morphogenesis
Parent terms: is a regulation of developmental process
Regulates: regulates anatomical structure morphogenesis
Child terms with annotated genes: regulation of gastrulation (5); regulation of mitochondrial fusion (6); regulation of somitogenesis (2); regulation of cell morphogenesis (38); regulation of angioblast cell migration involved in selective angioblast sprouting (1); regulation of angiogenesis (65); regulation of dendrite morphogenesis (8); regulation of axonogenesis (38); regulation of blood vessel remodeling (1); regulation of morphogenesis of a branching structure (2); regulation of dendritic spine morphogenesis (8); regulation of mitochondrial fission (7); regulation of neural crest formation (3); regulation of lymphangiogenesis (4); regulation of morphogenesis of an epithelium (23); regulation of animal organ morphogenesis (21); negative regulation of blood vessel morphogenesis (21)
Aspect: biological process
Evidence codes: IEA electronic annotation

Genes annotated directly: involved in, IEA (8):
robo1, csf1ra, robo3, vegfaa, zgc:77784, vegfab, pgfb, robo2

Further genes annotated to more specific terms (210):
adcy6a, adcy6b, adgrb1a, adgrb2, adgrb3, alcama, amotl2a, amotl2b, apela, aplnra, aplnrb, arhgap18, arhgap32a, arhgap32b, arhgap33, arhgap35a, arhgap35b, arhgap44a, atp6ap1b, atr, bcar1, best1, caprin2, casp9, cdc42ep1b,
cdc42ep4b, cdc42ep5, cdh2, cdh5, cemip2, cfap20, chodl, churc1, ciao3, clstn1, cnmd, corin, cpsf6, csf1rb, ddx3xa, dip2ba, dlk2, dpysl2b, dpysl3, dscamb, efhc2, egfl6, ehd2a, elavl1a, elmo1,
emilin2a, emilin2b, epha4a, epha4b, ephb3a, eve1, fam171a1, fdx1, fgf1a, flot2a, fmnl1a, fmnl1b, fmnl2a, fmnl2b, fmnl3, gan, gata2a, gdf3, gdnfa, git2a, gjd2b, hdac4, hecw1b, hecw2b, hoxc9a,
iars1, ism1, itgb1a, jupa, kdr, kdrl, klf2a, kndc1, krit1, l1cama, l1camb, lbx2, lhx1a, lrrc4cb, lzts1, lzts3a, lzts3b, mapk14a, marchf5l, marchf7, metrn, mffa, mffb, mia2, mia3,
mief1, mief2, mmp21, msna, msnb, mtdhb, mtfp1, mul3, mvda, mxra5a, myh10, myh11a, myh9b, ninj1, nme2b.1, notch1a, nphp4, nrp1a, nsmfb, obsl1b, oma1, oxtra, pak1, palm1a, palm1b,
palm2akap2, palmda, palmdb, pard3ab, per2, pgam5, pigp, pik3ca, pitx2, plcd4a, plxna3, plxnb1a, plxnb1b, plxnb3, plxnc1, popdc1, prkd1, ptena, ptenb, ptger3, rack1, rangrf, rapgef3, reck, rgs2,
rhobtb1, rhobtb2b, rhobtb4, rhoga, rin2a, rmc1, rnf2, rnf207b, rnf213a, rspo3, s1pr1, sars1, sbf1, scg2b, sec14l8, sema3fb, shtn1, si:ch211-167j9.5, si:dkey-23k10.3, sipa1l1, sirt1, sirt2, slit3, spast, stab2,
stat3, tbx2a, tbx2b, tek, tenm4, thbs1a, thbs1b, thbs2a, thbs2b, tiam1b, tiam2b, tmem218, tncb, tnika, tp53, trrap, tspan18a, tspan18b, tspeara, tspearb, ttll10, twsg1b, ube3d, ulk2, utp15,
vash1, vash2, vat1, vsx1, wnt5b, yjefn3, yme1l1a, yme1l1b, zeb1a, znf281b
